Organism: Homo sapiens
Source: DisGeNET, all sources
Class: Disease or Syndrome

Score 0.1 to 0.3 (1):
MTHFR

Score below 0.1, mostly text-mined (97):
- TNF (tumor necrosis factor)
- CHPT1 (choline phosphotransferase 1)
- DHDDS (dehydrodolichyl diphosphate synthase subunit)
- FGF7 (fibroblast growth factor 7)
- GCG (glucagon)
- MTX1 (metaxin 1)
- XRCC1 (X-ray repair cross complementing 1)
- DPYD (dihydropyrimidine dehydrogenase)
- GPT (glutamic--pyruvic transaminase)
- HMGB1 (high mobility group box 1)
- IL1B (interleukin 1 beta)
- IL6 (interleukin 6)
- IL10 (interleukin 10)
- ABCB1 (ATP binding cassette subfamily B member 1)
- PLG (plasminogen)
- ARRB1 (arrestin beta 1)
- BCR (BCR activator of RhoGEF and GTPase)
- DST (dystonin)
- BRAF (B-Raf proto-oncogene, serine/threonine kinase)
- BTF3P11 (basic transcription factor 3 pseudogene 11)
- CBR3 (carbonyl reductase 3)
- CD6 (CD6 molecule)
- CDA (cytidine deaminase)
- CRP (C-reactive protein)
- CSF1 (colony stimulating factor 1)
- CSF2 (colony stimulating factor 2)
- CSF3 (colony stimulating factor 3)
- CYP3A4 (cytochrome P450 family 3 subfamily A member 4)
- DCK (deoxycytidine kinase)
- ATN1 (atrophin 1)
- EGFR (epidermal growth factor receptor)
- EMP1 (epithelial membrane protein 1)
- EPHB2 (EPH receptor B2)
- ERCC1 (ERCC excision repair 1, endonuclease non-catalytic subunit)
- ERCC2 (ERCC excision repair 2, TFIIH core complex helicase subunit)
- FOXM1 (forkhead box M1)
- MTOR (mechanistic target of rapamycin kinase)
- GLP1R (glucagon like peptide 1 receptor)
- GSTT1 (glutathione S-transferase theta 1)
- H2AX (H2A.X variant histone)
- HLA-DRB1 (major histocompatibility complex, class II, DR beta 1)
- HLA-DRB5 (major histocompatibility complex, class II, DR beta 5)
- HRH2 (histamine receptor H2)
- IL1A (interleukin 1 alpha)
- IL1RN (interleukin 1 receptor antagonist)
- IL4 (interleukin 4)
- IL18 (interleukin 18)
- KDR (kinase insert domain receptor)
- KLRB1 (killer cell lectin like receptor B1)
- SMAD7 (SMAD family member 7)
- MBL2 (mannose binding lectin 2)
- RAB8A (RAB8A, member RAS oncogene family)
- MGMT (O-6-methylguanine-DNA methyltransferase)
- CXCL9 (C-X-C motif chemokine ligand 9)
- MMP8 (matrix metallopeptidase 8)
- MPO (myeloperoxidase)
- MT1E (metallothionein 1E)
- MUC2 (mucin 2, oligomeric mucus/gel-forming)
- MUC4 (mucin 4, cell surface associated)
- MYD88 (MYD88 innate immune signal transduction adaptor)
- TNFRSF11B (TNF receptor superfamily member 11b)
- PAEP (progestagen associated endometrial protein)
- PIK3R1 (phosphoinositide-3-kinase regulatory subunit 1)
- PLA2G1B (phospholipase A2 group IB)
- MAPK1 (mitogen-activated protein kinase 1)
- SFTPD (surfactant protein D)
- SOD2 (superoxide dismutase 2)
- TGFB1 (transforming growth factor beta 1)
- TLR4 (toll like receptor 4)
- TYMS (thymidylate synthetase)
- VEGFA (vascular endothelial growth factor A)
- YWHAZ (tyrosine 3-monooxygenase/tryptophan 5-monooxygenase activation protein zeta)
- ZNF24 (zinc finger protein 24)
- SLC7A5 (solute carrier family 7 member 5)
- TNFSF11 (TNF superfamily member 11)
- TRPA1 (transient receptor potential cation channel subfamily A member 1)
- GLP2R (glucagon like peptide 2 receptor)
- ABCG2 (ATP binding cassette subfamily G member 2 (JR blood group))
- ABCC4 (ATP binding cassette subfamily C member 4 (PEL blood group))
- IKZF1 (IKAROS family zinc finger 1)
- SEC14L2 (SEC14 like lipid binding 2)
- PART1 (prostate androgen-regulated transcript 1)
- UGT1A1 (UDP glucuronosyltransferase family 1 member A1)
- RPTOR (regulatory associated protein of MTOR complex 1)
- NOD2 (nucleotide binding oligomerization domain containing 2)
- EHMT1 (euchromatic histone lysine methyltransferase 1)
- LY6G6C (lymphocyte antigen 6 family member G6C)
- IL33 (interleukin 33)
- IL31RA (interleukin 31 receptor A)
- IL34 (interleukin 34)
- PLB1 (phospholipase B1)
- ZGLP1 (zinc finger GATA like protein 1)
- BOP
- MIR3117 (microRNA 3117)
- MIR4268 (microRNA 4268)
- MIR4751 (microRNA 4751)
- PERCC1 (proline and glutamate rich with coiled coil 1)

Disease: Gastrointestinal mucositis
UMLS: C0521585
